Organism: Homo sapiens
Source: miEAA, miRBase Seed family mature

microRNAs (2):
- hsa-miR-4483
- hsa-miR-1293

microRNA set: GGGUGGU
